# ZBTB18 (zinc finger and BTB domain containing 18)

Organism: Homo sapiens
Source: ChEA3 tissue library, pancreas
Content: genes co-expressed with the factor in samples of this tissue

Co-expressed genes (300):
MCL1, AL109923.1, BEND3P3, ZKSCAN8P1, RALGPS2, GUF1, BIVM-ERCC5, LRRC37A6P, HECTD1, PPP4R3A, ICE1, EIF2S3B, TPT1P13, NFYAP1, EEF1A1P5, BACH1, DNAJC13, CUL2, ZNF137P, LSM11, RP11-219A15.1, MTMR4, CDKN1B, BTBD10P1, CLDN20,
HERC2P10, PABPC1P2, HNRNPKP2, DHX8, EEF1A1P29, KRT8P25, AANAT, ACBD5, CTD-2116N17.1, RP11-536C10.12, AC092835.2, IPO7P1, RP11-262D11.2, HNRNPCP10, HNRNPA1P43, RP11-629O4.1, TLK1P1, NBN, SLAIN1, PPP2R5C, RP3-399J4.1, RAP1AP, PICALM, CTD-2272G21.2, RP3-347M6.2,
PDLIM1P1, NSMAF, ZNF678, ST13P19, RP11-175B9.3, RP3-509I19.1, RAC1P2, TRAPPC11, SUZ12, RP11-129H15.4, AHCTF1, RBMXP1, RP11-446E9.1, FTH1P20, TPT1P14, CHCHD3P1, RP1-101G11.2, YWHAEP5, RP11-423F24.3, KLHL2P1, RP11-23F23.3, YWHAZP7, FAM8A3P, ST13P21, RP5-1021I20.4,
CTD-2571L23.9, MAGOH2P, KRASP1, RP11-791G16.4, AC007318.5, RP11-760D2.7, PARG, RPL23AP73, RPL21P75, TPT1P9, CLIC1P1, XPO7, CHCHD3P3, TOMM20P1, RP11-1042B17.1, FAM220BP, TFAMP1, GAPDHP76, METTL15, RP11-293D9.2, PDE7B, FKBP4P6, RP11-177C12.4, AC027612.1, TTI1,
CTB-50E14.5, RP11-341D18.6, ADH5P2, RP11-69M1.3, RP11-355K23B.1, CDC42P6, RP11-47G4.1, AP000436.4, RPS27AP2, CTD-2119L1.1, RPS26P3, NPM1P27, RP11-813P10.2, RP11-1082L8.1, CTD-2122P11.1, AC002519.6, RP13-346H10.2, NIFKP2, RPL23AP18, RPL23, HIGD1AP14, GDI2P1, CTB-1I21.2, SLC25A15P2, PRELID3BP10,
ST13P6, UTP25, SPHAR, RP11-32B5.2, RP11-162I7.2, RP11-566K19.8, RPL23AP78, ADAM7, XXBAC-B562F10.12, AC064850.4, NUP133, RP11-361A23.2, ZNF736P5Y, CNOT7P2, ZNF725P, NPM1P32, ELK2BP, RP5-1053E7.3, RP11-10F11.2, PIGPP2, SLC25A6P3, RP11-58H15.3, RP11-101E19.8, RPLP0P7, CNOT6,
RP11-641A6.5, RPL21P47, BEND3P2, RP11-56H16.1, RP5-837M10.1, RP11-57B24.2, RP11-760D2.4, METTL15P3, UBE2CP1, ZNF735, GPATCH11P1, RP11-182N22.7, ZFRP1, RP11-204C16.4, RP11-536C10.1, CSNK1G3, HNRNPA1P57, OPA1, RP1-319M7.2, RPL21P110, CTB-88F18.2, RP11-953B20.2, NPM1P10, RP11-88E18.1, DYM,
GAPDHP27, ZNF736P6Y, STPG2, RP11-11C20.1, WRN, YBX1P3, RP11-432B6.3, ST13P15, IL2, RP4-607J2.1, RP11-372K20.1, PIGPP3, ST13P16, ADH5P3, HS6ST1P1, AC013429.4, RPL7P45, RP11-274J15.2, RP11-959F10.5, POLA1, AKAP10, RPL21P109, ZNF728, RP4-792G4.3, RP11-81H14.3,
RP11-665C16.1, EIF4BP3, MSTN, MTCO1P18, ZNF679, RP11-117N2.2, H2BP1, PTTG1P1, CEP44, TPT1P6, RP11-225N10.3, TASOR2, HSPD1P8, STYX, OR10AE1P, FCF1P5, RPS6P22, DOCK9, CDC42P2, EEF1A1P36, RPL21P129, SMARCE1P2, MAPK6P2, CYP11A1, KRT18P35,
ST13P13, RP11-325E14.2, RPS6KC1, HNRNPA1P66, RPL23AP50, RP11-58A17.2, RPL35P9, HNRNPCL1, RPL21P66, RNASE8, HNRNPA1P7, RP11-444J21.2, PIKFYVE, RP11-557F20.2, TPP2, RP11-112N19.1, TOMM20P4, CTD-2015H6.2, RP3-472M2.2, RPL29P33, RP11-12J10.3, HNRNPCP2, ENO1P4, RPS26P47, RP11-569A2.2,
SRGAP2D, RP11-173A6.2, PDS5A, VDAC2P1, PAICSP4, CYP4F60P, AC007238.1, ADH5P4, CTAGE15, CEP170P1, RP11-62E14.2, NCOA2, EXOC6, AC078899.1, RP11-136C24.1, RP11-365D23.4, RPL21P106, SLC2A3P4, TRDMT1, RP11-73M18.11, SKP1P1, TUBGCP3, RP5-933K21.2, RP11-317B3.2, PCDHGC5,
RP1-281H8.3, HNRNPA1P39, EDRF1, LBR, TNPO1P3, BZW1P1, CTD-3018O17.6, RPL29P22, AL356289.1, IPO8, RP11-73B8.1, ESYT2, PPP1CC, RAP1BP3, EEF1A1P33, SPTLC2, ARK2N, RGPD4, GAPDHP28, NUDT4B, NUDT4P2, RP11-214J9.1, KRT18P60, RCOR1, RPS27P14
